# positive regulation of cellular response to drug

Organism: Saccharomyces cerevisiae S288C
Source: Gene Ontology annotations
Aspect: biological process
Evidence codes: IGI genetic interaction; IMP mutant phenotype

Any process that activates or increases the frequency, rate or extent of cellular response to drug.

Genes annotated directly (3):
- CRZ1 (DNA-binding transcription factor CRZ1): involved in, IMP PMID:17056742
- PDR1 (drug-responsive transcription factor PDR1): involved in, IMP PMID:15713640; IGI with PDR3 PMID:8078477; IMP (has input SNQ2) PMID:9767597
- PDR3 (drug-responsive transcription factor PDR3): involved in, IGI with PDR1 PMID:8078477; IMP PMID:8078477; IMP (has input SNQ2) PMID:9767597

Identifier: GO:2001040
Parent terms: is a positive regulation of cellular process; is a positive regulation of response to drug; is a regulation of cellular response to drug
Regulates: positively regulates cellular response to xenobiotic stimulus
